Set: SCC4 (part 1 of 2)
Species: Homo sapiens
Database: Harmonizome dataset CCLE Cell Line Gene CNV Profiles
Description: Human squamous cell carcinoma cell line; established from the squamous cell carcinoma of the tongue from a 55-year-old man after radio- and chemotherapy in 1980. (BRENDA Tissue and Enzyme Source Ontology, BTO_0003775)
Set type: cell line
Association: gene-cell line associations by copy number variation of gene across cell lines
Measurement: copy number variation by microarray

High copy number (1760):
MTCP1, TAF7L, DKC1, CMC4, RBMXL3, CLIC2, GAB3, RPL36A-HNRNPH2, RAB39B, FUNDC2, ARMCX4, HNRNPH2, SNORA36A, CENPI, MPP1, LUZP4, TIMM8A, SMIM9, DRP2, LRCH2, BTK, ELL, RPL36A, BRCC3, VBP1,
GLA, MIR664B, SNORA56, F8, SEMA3D, SRI, STEAP4, TEX47, TAC1, P2RY6, P2RY2, RELT, FAM168A, HEATR4, MYL10, MIR139, PDE2A, RYR3, ELAPOR2, ABCB1, ABCB4, GRM3, TP53TG1, DBF4, CROT,
SLC25A40, RUNDC3B, TMEM243, DMTF1, DLX5, SEM1, DLX6, DLX6-AS1, MTLN, LOC100507334, MALL, NPHP1, STARD10, MIR4692, ATG16L2, ARAP1, FCHSD2, ASNS, TRMT2B, IFT22, PLOD3, FIS1, ZNHIT1, MOGAT3, CLDN15,
VGF, AP1S1, NAT16, SERPINE1, MIR4653, MUC17, MUC12, TRIM56, MIR548D2, MIR548AA2, PEG10, PDK4, PON2, PON1, PON3, ASB4, DNAJB13, COA4, MRPL48, PAAF1, PLEKHB1, RAB6A, UCP2, UCP3, SDHAF3,
PHOX2A, INPPL1, FOLR2, CLPB, BET1, GNG11, TFPI2, GNGT1, CASD1, SGCE, COL1A2, MTM1, MTMR1, HMGB3, CD99L2, ARHGEF17, LMTK2, MGC72080, BHLHA15, TECPR1, BRI3, AP5B1, DYNC1I1, LINC00221, MIR591,
LOC100506136, ZNF804B, OR5M8, OR8J1, OR8K3, OR5M9, OR5M3, OR8K1, LINC00226, FLNA, EMD, UBL4A, CTAG2, IKBKG, LAGE3, PLXNA3, GDI1, FAM50A, SLC10A3, G6PD, FAM3A, ATP6AP1, DNASE1L1, TAFAZZIN, ZNF789,
PTCD1, BUD31, MIR93, MIR106B, MCM7, MIR25, ZKSCAN5, ZNF394, ZBED8L, SNORA70, RPL10, CPSF4, ATP5MF-PTCD1, ZNF655, ATP5MF, AP4M1, CYP3A7-CYP3A51P, MIR5692C2, CYP3A43, CYP3A4, TAF6, PMS2P1, SPDYE3, TRAPPC14, CYP3A5,
CNPY4, GAL3ST4, CASTOR3P, STAG3, MBLAC1, MIR4658, CYP3A7, LAMTOR4, GJC3, TRIM4, TMEM225B, COPS6, AZGP1P1, OR2AE1, ZSCAN25, AZGP1, PVRIG, PILRA, PILRB, GPC2, ZNF3, ZKSCAN1, ZSCAN21, TKTL1, TEX28,
OPN1MW, OPN1MW2, OPN1LW, IL1RAPL2, GNB2, GIGYF1, POP7, SPACDR, MEPCE, PPP1R35, TSC22D4, NYAP1, ZCWPW1, TFR2, PCOLCE, MOSPD3, ACTL6B, UFSP1, SRRT, TRIP6, EPHB4, SLC12A9, SAP25, LRCH4, PCOLCE-AS1,
FBXO24, ACHE, AGFG2, MAGEA5P, MIR105-2, MIR105-1, MIR767, MAGEA12, MAGEA3, MAGEA6, CSAG1, GABRQ, PPP1R9A, CFAP69, CLDN12, STEAP1, STEAP2, DPY19L2P4, GTPBP10, MIR5692A1, PPME1, C2CD3, OR8U3, OR8U1, LAMTOR1,
ANAPC15, FOLR3, FOLR1, LRTOMT, MIR3165, MIR4652, MIR489, MIR653, HEPACAM2, VPS50, CALCR, RNF121, IL18BP, NUMA1, VMA21, GPR50, MIR4330, PRRG3, FATE1, CNGA2, MIR452, GABRE, MAGEA4, BAIAP2L1, ADAM22,
FZD1, ZAN, EPO, SLC25A13, B3GNT7, ARMC9, MIR4777, PDAP1, ARPC1B, ARPC1A, TMEM130, MIR3609, MYH16, NPTX2, TMEM35A, MAGEA10, LOC100533997, CETN2, NSDHL, BGN, TRRAP, COL26A1, ZFP92, MTERF1, LRRD1,
AKAP9, CYP51A1, SAMD9, SAMD9L, C11ORF48, CSKMT, UQCC3, UBXN1, SNORA57, KPNA7, SMURF1, LRRN4CL, GNG3, BSCL2, MS4A10, MS4A8, MS4A15, PASD1, MGC16142, RBM48, INTS5, GANAB, P4HA3, CDK14, SP100,
LOC151475, CAB39, LINC00471, PSMD1, HTR2B, C2orf72, NUCLEOLIN, NMUR1, SNORD82, SNORA75, SNORD20, MS4A7, MS4A14, LINC00301, MS4A5, MS4A12, MS4A13, MS4A1, GABRA3, PNMA5, PNMA3, SCGB1D1, SCGB2A1, CCNQ, DUSP9,
ATP2B3, INCENP, GATAD1, ANKIB1, KRIT1, PEX1, TMEM138, CYB561A3, TKFC, TMEM216, DDB1, CPSF7, FAM86C1P, LOC100129216, DEFB108B, SLC15A3, CD5, TMEM109, VPS37C, CD6, TMEM132A, PRPF19, ZP1, CCDC86, PTGDR2,
MAGEA1, ZNF275, TREX2, HAUS7, B3GAT3, EEF1G, ROM1, TUT1, MTA2, EML3, SPATA3, ITM2C, SPATA3-AS1, LOC151484, GPR55, LOC100133315, TRIO, GUCY2GP, TNFRSF13B, OR8U8, SLC22A6, C1QTNF8, SSTR5-AS1, SSTR5, LMF1,
SOX8, SSR4, IDH3G, PLXNB3, PDZD4, SRPK3, PNCK, SLC6A8, ABCD1, BCAP31, L1CAM, SNHG1, CHRM1, SNORD30, SNORD31, SLC3A2, SNORD22, SNORD25, SNORD27, SNORD26, SNORD29, SNORD28, ZNF185, SCGB1D2, TPSB2,
TPSAB1, TSR3, BAIAP3, GNPTG, UBE2I, TPSD1, KIF26A, ASPG, MIR203A, MIR203B, PPP1R13B-DT, RD3L, TDRD9, ATP5MJ, TPSG1, CACNA1H, PGA3, EVL, DEGS2, BEGAIN, WDR25, SLC25A47, WARS1, SLC25A29, MIR345,
YY1, HNRNPUL2, HNRNPUL2-BSCL2, CRAMP1, UNKL, FAM133B, SETD3, CCDC85C, CCNK, HHIPL1, STX5, ZNF839, NXF1, WDR74, POLR2G, TMEM179B, TMEM223, TAF6L, MIR4470, GUCY2F, NXT2, XG, LINC00102, CD99, CD99P1,
ZBED1, DHRSX, ASMT, AKAP17A, SLC22A8, SLC22A24, AVPR2, NAA10, RENBP, SCGB1D4, PRR25, GNG13, SNORA79, MIR662, CHTF18, CCDC78, CIAO3, METRN, HAGHL, ANTKMT, SEL1L, GTF2A1, RPUSD1, LINC02914, SYT7,
LRRC10B, MIR4488, SAXO4, SDHAF2, PPP1R13B, XRCC3, ZFYVE21, BAG5, CKB, TRMT61A, CDC42BPB, TRAF3, AMN, KLC1, EIF5, SNORA28, COA8, EXOC3L4, TNFAIP2, LINC00605, WDR20, MOK, FAM161B, ZNF410, ENTPD5,
MIR1185-2, MIR376A2, MIR376A1, LINC00523, MIR1193, MIR1197, MIR376C, MIR376B, MIR379, SNORD114-31, SNORD114-30, SNORD114-20, SNORD114-1, SNORD114-6, SNORD114-5, SNORD114-4, MIR494, MIR337, MIR136, MIR665, SNORD113-1, MIR889, MIR411, SNORD114-14, MIR539,
MIR493, MIR495, MIR300, MIR381, MIR380, MIR323A, MIR2392, MIR654, MEG8, MIR543, MIR758, MIR1185-1, MIR487B, SNORD114-22, SNORD114-23, SNORD114-21, SNORD114-26, SNORD114-27, SNORD114-24, SNORD114-25, SNORD114-28, SNORD114-29, MIR299, DLK1, MIR433,
MIR432, MIR431, SNORD113-9, SNORD113-4, SNORD113-5, SNORD113-6, SNORD113-7, SNORD113-2, RTL1, MIR329-2, MIR329-1, SNORD114-8, MIR127, SNORD114-9, SNORD114-3, SNORD114-2, SNORD114-7, SNORD114-19, SNORD114-18, SNORD114-13, SNORD114-12, SNORD114-11, SNORD114-10, SNORD114-17, SNORD114-16,
SNORD114-15, MIR409, MIR485, MIR154, MIR134, MIR770, MIR410, MIR668, MIR369, MIR541, MIR412, MIR496, MIR382, MIR323B, MIR656, MIR655, MEG3, MEG9, MIR487A, MIR377, VWCE, ASPH, PGA4, TYW1, MIR4505,
MIR3177, JPT2, TTC9C, UQCC4, TMEM204, CDK6, ACOT6, CYP46A1, AHNAK, RCOR1, CINP, TECPR2, MIR4309, ANKRD9, ACOT4, FAM30A, ZC2HC1C, EIF2B2, MLH3, PGF, VSX2, ABCD4, VRTN, SYNDIG1L, RPS6KL1,
DLST, MIR4709, NPC2, AREL1, ISCA2, PROX2, FCF1, LTBP2, PRSS27, OR2C1, MTRNR2L4, ZNF174, ZSCAN32, NAA60, ZNF597, C16orf90, SNORD60, MIR3180-5, RAB26, MIR4516, LINC00685, CLBA1, CDCA4, PNMA1, GTPBP6,
PLCXD1, MIR1225, PKD1, LGMN, ITPK1-AS1, GOLGA5, CHGA, LYSET, MOAP1, UBR7, GON7, GRIK2, BTBD7, COX8C, NUDT14, TUNAR, VRK1, GSC, GLRX5, SCARNA13, SNHG10, BDKRB1, TCL6, TCL1B, TCL1A,
C14orf132, BDKRB2, ATG2B, SYNE3, GSKIP, LINC01550, DNAL1, PAPOLA, AK7, PTGR2, DICER1, MIR3173, CEP128, DICER1-AS1, CPSF2, ATXN3, NDUFB1, RPLP0P2, PLD4, AHNAK2, MPG, PSMD10, ACSL4, KCNE5, SNORD96B,
MIR3978, RAB3IL1, FTH1, BEST1, TMEM187, MIR3202-2, MIR3202-1, HCFC1, ARHGAP4, MIR718, IRAK1, MECP2, FAM234A, ARHGDIG, RGS11, FBXL16, SCGB1A1, MSLN, MARK3, HSP90AA1, MIR1247, DIO3, DIO3OS, MIR1298, BBOF1,
ALDH6A1, EML1, LOC401177, DIO2, DIO2-AS1, PGA5, PRIMA1, MLST8, SERPINA3, SERPINA4, SERPINA5, SERPINA13P, SERPINA11, FOXN3, TRAF7, CASKIN1, MIR4637, OTULINL, BRICD5, DNASE1L2, E4F1, ECI1, PGP, BASP1-AS1, BASP1,
CCDC154, CLCN7, IFT140, MEFV, OR1F2P, ZNF200, OR1F1, TIGD7, ZNF263, ZNF75A, LINC00921, LINC00239, SCGB2A2, NLRC3, ZCCHC12, DOCK11, ACYP1, YLPM1, IFT38, MIR3178, OTULIN, ANKH, NTN3, TEDC2, TBC1D24,
ATP6V0C, AMDHD2, CEMP1, LOC100130744, ABCA17P, CCNF, MIR4710, WFIKKN1, METTL26, MCRIP2, GPR132, WDR90, RHBDL1, RHOT2, JMJD8, WDR24, STUB1, PPP2R3B, CEP170B, IL3RA, CSF2RA, MIR3690, CRLF2, ASMTL-AS1, SLC25A6,
BTBD6, RIN3, VESTAR, INF2, ADSS1, ZBTB42, AKT1, SIVA1, SLC24A4, ITPK1, ERG28, JAG2, PTX4, ASMTL, P2RY8, CLMN, FOXN3-AS1, FOXN3-AS2, FADS3, PPP2R5C, LRRC74A, ANGEL1, VASH1, ESRRB, TRPC5,
TRPC5OS, TSC22D3, VSIG1, DCX, ATG4A, IRS4, COL4A6, CRIPTO3, CAPN6, TMEM164, ASB2, DDX24, OTUB2, FAM181A, FAM181A-AS1, CCDC197, IFI27, IFI27L1, RTL9, IFI27L2, PPP4R4, SERPINA10, SERPINA6, MIR1911, SERPINA1,
SLIRP, SLIRP-OT1, ALKBH1, ADCK1, STON2, MIR5587, ADAM6, LINC00235, NEK9, PDIA2, SLC22A25, MIR3176, CAPN15, NHLRC4, PRR35, PIGQ, NME4, PGAP6, DECR2, POLR3K, LOC100134368, AXIN1, SERPINA12, SLC22A10, CRIP1,
CRIP2, TEDC1, MIR4329, AMOT, SLX4, SNORA35, MIR1912, MIR764, MIR1264, SERPINA9, DNASE1, ZDHHC22, CIPC, IRF2BPL, MIDEAS, PACS2, MTA1, GARIN2, SRRM2-AS1, SRRM2, ELOB, BRF1, IGFALS, SPSB3, NUBP2,
CCDC196, MARCHF11, C14orf180, TMEM179, HAGH, EME2, MRPS34, NME3, MIR4717, MIR3677, MIR940, RNPS1, SNORA64, SNHG9, SNORA10, SNORA78, RPS2, GSTZ1, TMED8, NOXRED1, AHSA1, VIPAS39, ISM2, ABCA3, MAPK8IP3,
ZNF598, GFER, NHERF2, MSRB1, NPW, SYNGR3, RPL3L, NTHL1, NDUFB10, TBL3, NOXO1, RNF151, HS3ST6, FAHD1, MEIOB, LINC00254, ZNF622, TELO2, RETREG1, RD3, LINC00467, TRAF5, NEK2, SLC30A1, RCOR3,
LPGAT1, KCNK10, KCNH1, SPATA7, HISLA, GPR65, MYO10, TTC8, KRTAP5-8, KRTAP5-7, KRTAP5-10, KRTAP5-9, SLC6A14, CT83, WDR44, MIR1277, IL13RA1, LONRF3, CUL4B, MCTS1, CT47A7, CT47A4, CT47A3, CT47A2, CT47A1,
CT47A9, CT47A8, GLUD2, CT47B1, CT47A6, CT47A5, CT47A12, CT47A11, CT47A10, C1GALT1C1, ACOT2, ZSCAN10, ZNF213, ZNF205-AS1, ZNF205, PRSS21, PRSS33, PRSS41, ZG16B, PRSS30P, FLYWCH2, RPL10L, KREMEN2, FLYWCH1, PRSS22,
MYRF, MYRF-AS1, DAGLA, SHOX, TSC2, TTLL5, BATF, FLVCR2, IFT43, GPATCH2L, CLVS1, TGFB3, FADS2, MIR1908, TMEM258, FEN1, MIR611, FADS1, TRIP11, CATSPERB, LUC7L, LINC01148, SLC10A1, CDH18, ALG13,
CHRDL1, MID2, AMMECR1, MIR448, MIR4706, LOC100506321, CHURC1, GPX2, RAB15, SPTB, PLEKHG3, SLC22A9, PLS3, TMED10, LINC01220, FOS, SAMD15, NRXN3, RIOX1, RAB11FIP3, MRPL28, RAB40C, FUT8-AS1, MIR4708, FBXL7,
AP5M1, TMEM229B, ATP6V1D, EIF2S1, PLEK2, FBLN5, TC2N, KCNH5, TMEM63C, POMT2, MIR1260A, NGB, AKAP5, ZBTB25, ZBTB1, TEX21P, HSPA2, MTHFD1, PPP1R36, ZFYVE1, DCAF4, RBM25, TEX22, TEX13B, CCDC177,
JDP2, SPTLC2, FUT8, VTI1B, RDH11, RDH12, ZC3H14, EFCAB11, KRTAP5-11, NADSYN1, AGTR2, UPF3B, NDUFA1, MIR766, SEPTIN6, RNF113A, TMEM255A, SOWAHD, ZBTB33, RPL39, SNORA69, ATP1B4, NKRF, RHOXF1, NKAPP1,
GPHN, FLRT2, TNFRSF12A, HCFC1R1, CLDN9, CLDN6, MMP25, IL32, LOC100128770, BICDL2, THOC6, PAQR4, PKMYT1, GREP1, SMIM22, ROGDI, GLYR1, UBN1, TMEM121, FERMT2, GNPNAT1, ERO1A, PSMC6, STYX, DLGAP5,
LGALS3, PPP4R3A, GALNT16, DCAF5, ERH, WDR89, CCDC198, NAA30, SMOC1, SLC8A3, SYNJ2BP-COX16, ADAM21P1, COX16, SYNJ2BP, MAP3K9, ADAM21, ADAM20, MED6, ADAM20P1, TTC9, LOC100289511, SRSF5, SNRNP25, KIAA0586, DACT1,
TIMM9, TOMM20L, PSMA3, ARID4A, PSMA3-AS1, L3HYPDH, GPR135, SNW1, JKAMP, MAX, CHURC1-FNTB, FNTB, KTN1, KTN1-AS1, LINC00520, RPL13AP3, TBPL2, ATG14, RAB9B, GALC, TEX13A, RIPPLY1, CLDN2, GPHB5, FBXO34,
PAPLN, DAAM1, PLAAT5, SLC39A9, RHOJ, EML5, LHFPL1, EXOC5, MIR548Y, PLEKHH1, PALS1, PIGH, DNAAF8, SEPTIN12, ZNF500, COQ6, ESR2, TRAP1, CREBBP, PSEN1, ZFYVE26, UNC79, TRMT112, CCDC88B, PRDX5,
MIR1237, RPS6KA4, SUSD6, ARG2, TDP1, PTPN21, DHCR7, ADCY9, PTGER2, STEEP1, SLC25A5-AS1, LAMP2, UBE2A, PGRMC1, SLC25A5, NUMB, GPR68, CCDC88C, DHRS7, PCNX4, PPM1A, SGPP1, SYNE2, RHBDF1, LGALS12,
PLAAT4, PLAAT2, DYNC1H1, PLAAT3, DDHD1, ACTN1, PSMC1, NRDE2, MAPK1IP1L, EXD2, PPP2R5E, SIX1, SIX6, C14orf39, NPRL3, SLC35E2A, CDK11A, CDK11B, ZFP36L1, CNIH1, CGRRF1, GMFB, CDKN3, PCNX1, LOC100129345,
SHANK2-AS1, LOC145474, SNORD56B, PRPS1, TRMT5, COL4A5, ACTR10, SERTM2, SERTAD4BP, ZFTA, TMEM260, MIR4308, SAMD4A, OTX2, CCDC175, GCH1, OTX2-AS1, MED9, RASD1, RPS6KA5, WDHD1, SOCS4, PLP1, ZCCHC18, LOC286437,
FAM199X, ESX1, PWWP3B, SIX4, TCEAL6, BEX5, NXF5, TCEAL2, ZMAT1, PLEKHD1, ARMCX6, ARMCX1, DGLUCY, SNORA11B, PELI2, MNAT1, CDC50B, LINC00642, DPF3, CORO7-PAM16, CORO7, PAM16, VASN, SPINDOC, RADX,
FLJ42102, GPR137, KCNK4, CATSPERZ, ESRRA, TRPT1, FERMT3, INTS6L, ZNF624, NUDT16L1, UBALD1, C16orf96, COPS3, PLD6, FLCN, KCNK13, PTGDR, NT5M, TXNDC16, NID2, GPR137C, ASRGL1, KIAA1210, MGRN1, ARL13A,
DNAJA3, NKAIN3, LINC00648, MPRIP, FRMD6-AS1, SLC38A6, MIR5580, RTN3, NXF3, RTN1, RASGRP2, SIPA1L1, RBM41, PAK3, CDIP1, NMRAL1, HMOX2, NAGPA-AS1, SYT16, SMIM10L2A, ANKS3, TMEM31, GLRA4, DNAAF6, NUP62CL,
FLRT1, TSHR, HAPSTR1, BMP4, ARMCX2, ARMCX3, ABHD12B, PYGL, TMX1, LINC00640, HIF1A-AS2, SNAPC1, ZBTB3, GLIS2, TBC1D8B, RNF128, CARHSP1, GRIN2A, RPS6KA2, BAD, PLCB3, PPP1R14B, FKBP2, SLC22A12, SLC22A11,
NUDT22, VEGFB, DNAJC4, STIP1, TMEM186, DMAC2L, CDKL1, ATL1, MAP4K5, SAV1, LOC652276, SLC25A43, PMM2, RTL4, RTRAF, KLHL13, NKAP, RAD51B, FLJ42627, HBM, HBA1, HBA2, HBQ1, DNAH5, NAGPA,
ATL3, SLC35F4, NIN, HTR2C, RAI1, ARMH4, ALG1, EEF2KMT, C16orf89, SLC25A53, ZNF449, NRK, SERPINA7, RGS6, FRMD6-AS2, FRMD6, HIF1A, CALM1, LOC100507501, TFAP4, MDGA2, SRL, MARK2, RCOR2, L2HGDH,
ABAT, NRXN2, TRIM9, SEC14L5, EMP2, SF1, PYGM, PRKCH, POLE2, LRR1, RPS29, TCEAL3, TCEAL1, TCEAL4, MORF4L2-AS1, MORF4L2, TTC7B, MIR4718, PDPK1, TMEM114, METTL22, LINC01588, LINC01599, VCPKMT, ARF6,
SOS2, LINC03033, HYDIN, PPL, RPL36AL, MGAT2, DNAAF2, MACROD1, AKAP14, NAA40, ATF7IP2, MIR4278, SRD5A1, TENT4A, ICE1, TEKT5, BEX4, IL13RA2, GRIA3, LINC01018, UBE2QL1, LINC02145, MED10, KCTD5, MEN1,
MAP4K2, KLHDC1, SHISA9, LOC100129520, SHANK2, NEMF, KLHDC2, USP7, RSL1D1, GSPT1, NSUN2, NUBP1, TVP23A, LINC01020, BEX2, BEX3, TCEAL9, TCEAL7, TCEAL5, TCEAL8, TNFRSF17, CFAP90, FASTKD3, OSR2, CPPED1,
COX8A, FAM153A, LITAF, STK3, ERVK13-1, TNP2, PRM1, PRM3, PRM2, MAML1, RUFY1, CDC42BPG, MTRR, CANX, TAS2R1, DEXI, CIITA, MIR4458, MIR4636, MIR4458HG, LOC729506, RASGEF1C, MAPK9, HNRNPH1, LOC442132,
RAB40A, ELK2AP, SNN, SNORD123, SNHG18, KCNJ12, KCNJ18, SQSTM1, LTC4S, MIR1229, MGAT4B, ADCY2, TBC1D9B, MRNIP, IRX2-DT, IRX2, SOCS1, BUB1, MIR340, RNF130, MIR570, ATPSCKMT, RMI2, ADAMTS16, IRX1,
ENOX2, TXNDC11, SDHAP2, CLEC16A, MIR192, MIR194-2, MARCHF6, CCT5, ANKRD33B, ROPN1L, BCAR4, OCRL, APLN, SMARCA1, STAG2, SH2D1A, BCL11B, ACTRT1, ANKRD36, IRX4, GFPT2, CTTN, ARL2, ZC3H7A, OTUB1
